# abnormal erythroid lineage cell morphology

Organism: Mus musculus
Source: Mouse Genome Informatics, Mammalian Phenotype annotations of single-gene genotypes
Further genes annotated only to more specific terms: 1696

any structural anomaly of an immature or mature cell in the lineage leading to and including erythrocytes

Genes whose perturbation gives this phenotype (2):
- Polg (polymerase (DNA directed), gamma): Polg<tm1Prol>/Polg<tm1Prol> PMID:19734452
- Xpo7 (exportin 7): Xpo7<tm1d(KOMP)Wtsi>/Xpo7<tm1d(KOMP)Wtsi> PMID:35973480

Identifier: MP:0013659
Parent terms: is a abnormal myeloid cell morphology
Child terms with annotated genes: abnormal proerythroblast morphology (74); abnormal reticulocyte morphology (103); abnormal erythrocyte morphology (1640); abnormal embryonic erythrocyte morphology (36); abnormal erythroid progenitor cell morphology (100)
